# interleukin-20 receptor binding

Organism: Mus musculus
Source: Gene Ontology annotations
Aspect: molecular function
Evidence codes: IDA direct assay; IPI physical interaction

Binding to an interleukin-20 receptor.

Genes annotated directly (1):
- Il20 (interleukin 20): enables, IDA PMID:11470428; IPI with Il20rb (has input Il20rb) PMID:21844205; IPI with Il20ra (has input Il20ra) PMID:21844205

Identifier: GO:0045517
Parent terms: is a cytokine receptor binding
